# hyaluronan synthase activity

Organism: Sus scrofa
Source: Gene Ontology annotations
Aspect: molecular function
Evidence codes: IBA biological aspect of ancestor; IEA electronic annotation; ISS sequence or structural similarity

Catalysis of the reaction: UDP-D-glucuronate + UDP-N-acetyl-D-glucosamine = [beta-N-acetyl-D-glucosaminyl-(1->4)-beta-D-glucuronosyl-(1->3)](n) + 2n UDP.

Genes annotated directly (3):
- HAS1 (hyaluronan synthase 1): enables, IEA; IBA
- HAS2 (hyaluronan synthase 2): enables, IEA; IBA; ISS
- HAS3 (hyaluronan synthase 3): enables, IEA

Identifier: GO:0050501
Parent terms: is a UDP-glycosyltransferase activity; is a hexosyltransferase activity
